muscle cell of abdominal 2 dorsal acute muscle 2
Drosophila melanogaster, Alliance of Genome Resources curated wild-type expression

Any muscle cell (FBbt:00005074) that is part of some abdominal 2 dorsal acute muscle 2 (FBbt:00058505).

Identifier: FBbt:00000686
Synonyms: A2 DA2 cell
Parent terms: is a muscle cell of A1-7 dorsal acute muscle 2; is a abdominal 2 dorsal acute muscle cell; part of abdominal 2 dorsal acute muscle 2

Genes expressed here (3):
- NetB (Netrin-B): (embryonic stage 14, RNA in situ) PMID:8780645
- mtSSB (mitochondrial single stranded DNA-binding protein): (larval stage, immunohistochemistry) PMID:1460464
- NetA (Netrin-A): (embryonic stage 14, RNA in situ) PMID:8780645
